PMC6938365-pone.0226733.s018.txt--CTCF CTCF
Homo sapiens, Enrichr library Rummagene transcription factors

Study: PMC6938365
Set type: gene sets mined from supplementary tables of open-access papers
Resource: https://rummagene.com/

Genes (85):
RAB26, MTHFD1L, ZBTB34, PLCXD2, MTUS2, RLBP1, GDF10, ITPR1, CYP46A1, DOCK9, MRO, RCN1, APOE, TRIL, CRTAC1, FMNL1, SORL1, ADRA1D, CALML4, TNXB, ADCY8, KLHL14, RAMP2, WNT4, FAM124A,
HPCA, RREB1, CAMK2A, S1PR1, LRIG1, CDH13, CXCL12, MTMR12, NOG, CYS1, ARSB, CRIM1, RAP1GAP2, CDH11, CLDN10, AKAP7, PDE2A, B3GAT2, EXTL1, PLEKHB1, SIDT1, PPP1R1B, TNFRSF21, SLC2A13, NRSN2,
SYNPR, CMTM5, DBNDD2, ANO3, TNXA, PIP5K1B, NHLH1, SPATS2L, PTPRD, THRA, KLF3, SFXN5, LRRC73, KCNK4, IL16, TUT1, BOC, GRM2, PCCA, MAP2K6, SCN4B, SFXN4, PKIB, NTM, FAM43A,
KIFC3, SNTG2, CCDC85C, PAMR1, GPC3, NEGR1, FAT1, SMYD2, ADAM11, NT5E
